bis(5'-adenosyl)-triphosphatase activity
Bos taurus, Gene Ontology annotations

Catalysis of the reaction: P(1),P(3)-bis(5'-adenosyl) triphosphate + H2O = ADP + AMP + 2 H+.

Identifier: GO:0047710
Parent terms: is a pyrophosphatase activity
Aspect: molecular function
Evidence codes: IBA biological aspect of ancestor; IEA electronic annotation; ISS sequence or structural similarity

Genes annotated directly (3):
- ENPP3 (ectonucleotide pyrophosphatase/phosphodiesterase 3): enables, ISS; IEA
- ENPP4 (ectonucleotide pyrophosphatase/phosphodiesterase 4): enables, IEA; IBA
- FHIT (fragile histidine triad diadenosine triphosphatase): enables, IEA; ISS; IBA
